nucleic acid binding
Escherichia coli K-12, Gene Ontology annotations

Binding to a nucleic acid.

Identifier: GO:0003676
Parent terms: is a binding
Child terms with annotated genes: transcription regulatory region nucleic acid binding (168); DNA binding (473); RNA binding (161); DNA/RNA hybrid binding (3); annealing activity (5)
Aspect: molecular function
Further genes annotated only to more specific terms: 563
Evidence codes: EXP inferred from experiment; IBA biological aspect of ancestor; IDA direct assay; IEA electronic annotation

Genes annotated directly (5):
- rapA (RNA polymerase-binding ATPase and RNAP recycling factor): enables, IDA PMID:9507009
- casB (type I-E CRISPR system Cascade subunit CasB): enables, IDA PMID:23079036
- birA (DNA-binding transcriptional repressor/biotin-): enables, EXP PMID:1409631; EXP PMID:8527435
- rnhA (ribonuclease HI): enables, IDA PMID:4572736; IEA
- umuD (DNA polymerase V protein UmuD): enables, EXP PMID:18216271

Genes annotated directly: enables, IEA (83):
sbcB, xseA, insD3, rnt, yraN, nei, abpB, insI1, recQ, rlmG, insF4, hrpB, deaD, rnb, yhgF, rpsC, insF5, rlmL, rne, recG, asnS, dinG, insD5, rpsM, prmB,
infA, insI3, yfiC, mutM, pnp, rho, aspS, insK, orn, mrr, prmC, hrpA, insD6, polA, recJ, insI2, rlmJ, yoaA, insD4, mfd, insD1, rpsA, mcrA, dbpA, lysU,
rnd, rsmD, dnaE, dam, uup, yhdJ, insF3, srmB, rnr, rhlE, priA, yajD, cas1, lhr, yhcG, insF2, insF1, nusA, yagA, insD2, trpR, rng, polB, alaS, rsmC,
ruvC, hsdM, cas3, dnaQ, exoX, rnhB, rhlB, lysS

Genes annotated directly: enables, IEA; IBA (9):
cspA, cspB, cspC, cspD, cspE, cspF, cspG, cspH, cspI
